# GOBP_NEGATIVE_REGULATION_OF_JUN_KINASE_ACTIVITY

Organism: Homo sapiens
Source: MSigDB 2026.2.Hs, GO biological process

negative regulation of JUN kinase activity

Members (7):
HIPK3, NPPA, DNAJA1, PDCD4, MAPK8IP1, AIDA, PTPN22

Exact source: GO:0043508
